Organism: Homo sapiens
Source: Harmonizome dataset TISSUES Text-mining Tissue Protein Expression Evidence Scores
Set type: tissue
Association: protein-tissue associations from automated text-mining of biomedical literature
Measurement: association by text-mining

Genes (319):
GRM6, TRPM1, RCVRN, NYX, VSX2, VSX1, CALB1, GPR179, GRIA4, CALB2, RGS11, BSN, RS1, GDF5, PVALB, GJD2, RHO, GNB5, EGFLAM, CTBP2, RGS9BP, SLC1A7, RGS7, OPN4, SLC17A7,
CABP5, CRX, LRIT3, CACNA1F, NEUROD4, TH, GRIK1, DNAAF10, CHAT, GLRA3, GRIA1, OTX2, SLC17A8, PCP2, SLC1A2, BHLHE23, NETO1, FUT4, SYP, MTMR10, GPHN, GRM4, CPLX4, HCN1, RAX2,
ISL1, VEZF1, OTUD7A, ASIC4, GRM7, POU4F2, MNX1, POU4F1, PDE6B, CNR1, HCN4, MPP4, GJC1, CABP1, NRL, CPLX3, GNG13, RGS6, SLC17A6, GRIN2A, BHLHE22, ATOH7, SST, RAB11FIP4, DSCAM,
CRYGD, GRM1, STX4, GRM5, GLUL, DLG3, GNAT1, SLC1A3, DAG1, DPY19L1, ASCL1, GUCY2D, STX3, SLC6A1, SDF4, CNTF, IRX5, KCNJ14, CELSR3, GFAP, GAD2, CNGA3, TAC1, CCK, RGS7BP,
PCLO, TAP1, SYT2, TULP1, SCN8A, NOS1, PITPNM1, GNB3, PAX6, GAD1, SYN1, RP1L1, SCGN, GRM2, BMP8B, RLBP1, PRKCA, PDC, LHX3, NES, GUCY2C, GNAT3, NPR1, GRIN2D, PRDM8,
TUBG1, SCN3A, PITPNM2, PREX2, SEMA5B, DMD, CACNA2D3, MAP1B, ASMT, CDH8, SV2B, RTP2, IRX1, CTXN1, GRIN2B, CNRIP1, PLXNA4, KIF20B, SON, PKD2L1, GLRA2, MATN3, CABP2, IRX6, GLRA1,
DSCAML1, CPLX1, ATP2B2, ATP2B1, FAAH, SYT1, GPSM2, SEMA6A, HNRNPR, NPY, RPE65, PDE6G, SNAP23, RGS1, SACS, KCNA1, KLF6, PPM1G, SH3GL2, PDE9A, LHX4, AMPH, ATP1B2, CDH9, NEUROD1,
TACR1, SARM1, RPGR, PROX1, SLC32A1, GNAO1, ERC2, GRIN2C, ABHD6, MARCHF7, SALL3, RELN, NR2E3, PDE6A, CDH6, HTR2A, HCN2, NDUFA12, SRPX2, PAH, GABBR1, SCNN1A, CATSPER2, SNAP25, LRRC4,
BDNF, DLX1, CALM3, CDH4, CALM2, CALM1, CSAD, CAMK4, LIN7C, CNGA1, KCNJ10, DDB1, UNC119, SLC1A6, SLC18A3, RGS20, NTNG2, PARP3, NCALD, GNAT2, SIGMAR1, KCNJ2, RBPJL, PDE6C, SLC4A10,
SV2C, GPSM1, ISL2, NRDC, CELF4, ABAT, ENTPD5, GRIK4, PRDM1, SYT3, GUCA1B, PTF1A, PRKAR2B, GRIA2, CHRNA4, CRBN, MAP2, AIPL1, SCN2A, ABCA4, DNAH8, HEY2, PRCD, NPS, PNMA2,
POLDIP3, DNM3, GLB1, FOXN4, VAPA, SYNPR, ATP1A3, PLXNA3, KCNH6, ERC1, FN1, FOS, FGFRL1, CDH7, DECR1, RGS10, S100B, TPH1, HCN3, AKTIP, TFEC, ARR3, SYNJ1, COL8A2, CDH19,
MAP1A, DLL1, LIN7A, KCNJ9, SHANK2, PANX1, ANO1, KCNA4, RGS19, ESCO2, AQP6, SAG, GNA15, RORB, CACNA1S, PCNA, NLGN2, GNA11, TRNAU1AP, DCX, RERE, KCNA2, SEMA5A, NOB1, PDE2A,
SUCLG2, SCRT1, PRDX6, NRTN, EIF4G2, OCA2, UBIAD1, ATP2B3, ALX4, CHRM4, VIP, NTSR1, MALL, VAMP1, KDM6B, FGFR4, SNAP91, UNC13B, RCOR1

Gene set: bipolar cell
A type of neuron which has two extensions. Bipolar cells are specialized sensory neurons for the transmission of special senses. As such, they are part of the sensory pathways for smell, sight, taste, hearing and vestibular functions. (BRENDA Tissue and Enzyme Source Ontology, BTO_0004051)
